# HSFY1 (heat shock transcription factor Y-linked 1)

Organism: Homo sapiens
Source: ChEA3 tissue library, prostate
Content: genes co-expressed with the factor in samples of this tissue

Co-expressed genes (300):
RP4-609E1.2, RP11-456J20.1, RP4-700A9.1, RP11-163G10.4, RP11-223J15.2, RP11-345P4.11, CROCCP1, TLR12P, KNCN, SNRPFP2, RPL23AP19, CYLC2, NDUFB4P8, RP4-714D9.4, RP11-54O7.10, AP001052.1, RPL15P1, RPL7P7, RP11-422P24.9, PSAT1P3, RP1-159A19.3, ANAPC10P1, RP5-891H21.5, AC004158.1, NBPF6,
RP11-216N21.2, POU3F1, TMEM82, AADACL4, SCB-64M4.1, AC243945.1, CRIPTO3, CLEC4C, EEF1GP7, MYBPHL, RP11-305E17.4, GUCA2A, RP11-429P3.2, RP4-603I14.3, GAPDHP74, ARL5AP3, DNAJC19P7, CT55, CATSPER4, RPL34P1, PLA2G12AP1, GLRA2, RP11-91A18.1, SAMD7, RP11-404P21.8,
NT5C1A, CCDC172, CCNB1IP1P1, USP9YP4, PSG5, RP11-76N22.1, MTND2P29, AC138035.3, SLC25A6P3, LRRC37A12P, BRI3P1, GAPDHP27, HSPB9, RP11-26H16.1, HSPE1P27, RP4-533D7.3, CROCCP4, TTC9B, NGF, AL355480.3, RP11-386I14.2, AL357140.1, RP11-157D18.2, HMGB3P10, RP5-1115A15.2,
RP11-40H20.5, RPS26P31, RP11-414C16.1, RP4-758J24.4, RP13-15M17.1, HTR6, CFL1P3, RP11-927P21.9, RBMX2P3, RP11-496D1.2, CARM1LP, ZNF781, AC093826.1, ADGRF5P1, TPI1P1, RP11-430L17.1, FTLP10, RP13-279N23.2, RP11-310N16.1, HSPE1P10, RP11-486A14.1, AMY2A, RP11-475E11.9, TARM1, RP11-431K24.2,
C8orf74, RP11-342M1.7, CELA3B, CALR4P, RAET1E, RP1-130L23.1, RASGRF1, FSHR, RP4-657E11.10, RP11-82H13.2, RP4-654C18.1, GJA4, FAAH, UNC45B, RP5-882O7.1, STARD6, GTF2IRD2P1, ESPNP, RPL23AP85, RP11-184I16.3, NENFP1, MAGEB10, TAS1R1, RP11-496H15.2, VDAC2P3,
SPATA32, OXCT2P1, RP11-330C7.3, RP1-224A6.8, RP11-872D17.8, PRSS40A, TIE1, ACAP3, RP11-201O14.2, OR8S1, HES4, HMGN2P15, GABRD, GRM1, RP11-624J6.2, CTD-3105H18.18, CHIAP3, CELA2A, NBPF4, BTBD6P1, CDCP2, ELAVL4, RP4-633I8.3, PRF1, MSH4,
HEYL, RP11-132G19.3, RP5-961K14.2, RPS26P47, RP5-882O7.4, CTC-543D15.1, UOX, CELA3A, PSORS1C1, PKMP1, EPS8L3, LRRC37A5P, RP1-134O19.3, DRD4, AC073476.1, CLCN3P1, NDST3, WFDC12, RP11-487E1.2, TMEM240, SLC2A7, ARHGEF10L, ZBTB48, SNTG1, MAP1LC3BP1,
RP11-96L14.7, PGBP, RP11-5P18.1, PGAM1P11, LDHC, RPL6P2, HSD3B2, CROCC, MMP23B, RPL23AP17, PRORY, TSPAN16, MTND2P28, TNFRSF4, RP11-446E24.4, CACNA1F, UBE2V2P3, AGBL4, CELA2B, SCARF1, AC010287.1, FANK1, OLA1P2, IARS2P1, AKNAD1,
INTS11, HNRNPA1P68, LRRC10, CASZ1, SCNN1D, CHD5, ADAM1B, C1orf167, OXCT2, CTB-159G17.3, RP11-1021N1.1, ISLR2, CLEC17A, RP4-713B5.2, DLGAP3, TAFA3, HSD3BP5, FAM178B, CPLX4, GSTT4, PRDM16, RP11-680G24.4, CTD-2542C24.2, CNKSR1, GRK7,
GEMIN8P4, HES5, MEAF6, RP4-631H13.6, AJAP1, PROK1, ADGRL4, UBL4B, DYNLT5, RP11-426L16.10, RP3-423B22.5, BSND, GLRA1, ZBP1, A3GALT2, MIB2, RP4-591B8.2, DMBX1, AZIN2, FCN3, MKNK1, RP4-665N4.4, CD300LD, FBXO44, TTLL10,
RP11-346M5.1, SRSF12, BMP8B, C10orf67, RP5-994D16.12, SEC14L5, RAP1GAP, TNFRSF14, ZNF684, SEPTIN14P19, RP11-486G15.1, APOF, CYP4A22, RPL7P8, ACTG1P20, RP5-1056L3.3, AKR7A3, AC019109.1, UBE2FP3, PLEKHN1, RP11-275F13.3, GTF2IP11, MTND5P12, EIF5AP2, ANGPTL7,
ZNF859P, L1TD1, AC010886.2, CCDC163, RP4-580O19.2, GLIS1, RSPO1, AC008914.1, SPCS2P4, RP11-77K12.7, FAAP20, RP4-730K3.3, DNAI3, DISP3, MPL, RPS15AP6, CFAP144, RP4-740C4.5, TEX38, CAPN11, SYTL1, ANGPT4, CD164L2, KANK4, RP11-368J21.3
